Disease: Normokalemic Periodic Paralysis, Potassium-Sensitive
Species: Homo sapiens
Database: Rat Genome Database disease ontology annotations
Identifier: DOID:9007141
Parent terms: is a familial periodic paralysis
Evidence codes: IAGP association of genotype and phenotype

Genes annotated directly (1):
- SCN4A (sodium voltage-gated channel alpha subunit 4): IAGP from ClinVar PMID:15596759
